DPPA3 (Homo sapiens): relations recorded in curated interaction databases

DPPA3 interacts with AARSD1 (BioGRID) [PMID 33961781]; BRCA2 (BioGRID) [PMID 27433848, 33961781]; CENPJ (BioGRID) [PMID 33961781]; CFTR (IntAct) [PMID 35156780]; CUL4B (BioGRID) [PMID 28225217]; DEPDC5 (IntAct/BioGRID) [PMID 32296183]; DYNLL1 (IntAct/BioGRID) [PMID 32296183]; DYNLL2 (IntAct/BioGRID) [PMID 32296183]; GREB1 (BioGRID) [PMID 33961781]; HAUS7 (IntAct/BioGRID) [PMID 32296183]; IPO5 (HPRD) [PMID 17143267]; KRT27 (IntAct/BioGRID) [PMID 32296183]; KRT76 (IntAct/BioGRID) [PMID 32296183]; LCN2 (BioGRID) [PMID 33961781]; NUP62 (IntAct/BioGRID) [PMID 32296183]; PLEKHG4 (IntAct/BioGRID) [PMID 32296183]; PPP2R2D (BioGRID) [PMID 33961781]; PRKCA (BioGRID) [PMID 33961781]; PTGES3L-AARSD1 (BioGRID) [PMID 33961781]; PYGM (BioGRID) [PMID 33961781]; SERTAD3 (IntAct/BioGRID) [PMID 32296183]; STX8 (BioGRID) [PMID 33961781]; SYCE1L (BioGRID) [PMID 32296183]; TBKBP1 (BioGRID) [PMID 33961781]; TFIP11 (IntAct/BioGRID) [PMID 32296183].
DPPA3 interacts with TRIB3 (IntAct/BioGRID) [PMID 32296183]; UHRF1 (BioGRID) [PMID 33961781]; UHRF2 (BioGRID) [PMID 33961781]; ZNF618 (IntAct/BioGRID) [PMID 32296183].